Gene list: ZFHX3
Species: Homo sapiens
Database: Harmonizome dataset Pathway Commons Protein-Protein Interactions
Description: zinc finger homeobox 3. This gene encodes a transcription factor with multiple homeodomains and zinc finger motifs, and regulates myogenic and neuronal differentiation. The encoded protein suppresses expression of the alpha-fetoprotein gene by binding to an AT-rich enhancer motif. The protein has also been shown to negatively regulate c-Myb, and transactivate the cell cycle inhibitor cyclin-dependent kinase inhibitor 1A (also known as p21CIP1). This gene is reported to function as a tumor suppressor in several cancers, and sequence variants of this gene are also associated with atrial fibrillation. Multiple transcript variants expressed from alternate promoters and encoding different isoforms have been found for this gene. [provided by RefSeq, Sep 2009] (NCBI Entrez Gene Database, 463)
Link: http://www.ncbi.nlm.nih.gov/gene/463
Set type: interacting protein
Association: protein-protein associations from low-throughput or high-throughput protein-protein interaction data
Measurement: association by data aggregation

Genes (319):
ABCA1, ABCA9, ABCB1, ABRA, ACACA, ACACB, ACTC1, ADAMTS20, ADNP, AGK, AGPAT1, AHNAK, AHNAK2, AIFM2, AJAP1, ALPK3, ANLN, AP4B1, ARFGAP1, ARG1, ARID4B, ARID5B, ATM, ATP5F1C, ATP5PO,
ATP6V1D, BAHCC1, BICRA, BPTF, BRD10, BRWD1, BUB1, C4A, CACNA1G, CALCOCO2, CALD1, CAVIN3, CBFB, CCM2L, CDC26, CDC42EP1, CDK5RAP2, CDV3, CENPV, CEP170, CEP55, CFAP91, CFL1, CHAF1B, CKAP4,
CLEC11A, CLSTN1, CNOT11, CNOT4, CNTN5, CPSF2, CROCC, CSF1, CSMD2, CTBP1, CTR9, CYBA, CYP2U1, DACT1, DDX24, DDX47, DDX51, DENND3, DENND6B, DHX58, DIP2B, DIRAS2, DNAH8, DNAJB12, DPM1,
DUSP15, DYNC1LI1, DYNLRB1, EHHADH, ELAVL1, ELFN1, EP400, EPC1, ERBIN, ERP44, ETV3, ETV6, EXOSC1, FAF2, FAM117B, FANCM, FASTKD1, FERMT3, FLNA, FN1, FOSL2, FOXC2, FRMD6, FRMPD4, FZD10,
FZR1, GABRR1, GEMIN5, GFPT1, GPR158, GSK3B, GTF3C4, H1-1, H2AC4, H2AZ1, H2BC14, H3-3A, HADHB, HCFC2, HIRA, HK1, HNRNPC, HOXA10, HOXB5, HSD17B4, HSPB1, IGF2BP2, IL16, IL1B, IMMT,
INSM1, ITGAL, JUN, KALRN, KANK2, KARS1, KCNG3, KIAA0319, KIF12, KIF20B, KLF10, KMT2A, LBX2, LCN12, LGALS1, LGALS7B, LIMS1, LOX, LRP1B, LUZP1, MAGEB10, MAGI1, MAP1A, MAP3K1, MAP3K5,
MAP3K7, MAP7D1, MAST4, MATN4, MAX, MCF2L2, MCM4, MCTP2, MED12L, MFHAS1, MIB1, MIDEAS, MRGBP, MRPL14, MRTFA, MTRF1, MUC3A, MUC5AC, MYB, MYC, MYO18A, MYO1D, NAIP, NAV3, NCOR1,
NCOR2, NFIL3, NINL, NOMO2, NPC1L1, NPR1, NPTX2, NRDC, NUP98, OBSCN, OPHN1, OTUD4, PADI2, PALD1, PCBP2, PDHA2, PDLIM4, PDS5B, PFDN2, PGD, PHF20, PHF6, PIAS3, PITX2, PKM,
PLA2G4A, PLEKHH1, PLOD2, PML, POLG, POLR3A, POP4, PPA2, PPIP5K2, PPP2R3B, PREX2, PRG4, PRKAR1B, PRPF40A, PRR11, PRRC2A, PSMA3, PSMC1, PSMD2, PTBP1, QPCTL, RAB11FIP5, RAD50, RAG1, RALGAPA1,
RBFA, RBFOX2, RBM10, RBM39, RFX7, RIMS2, RPL26L1, RPP30, RPRD2, RPS16, RPS2, RPS21, RPS27L, RRM1, RRP1B, RUNX1, RUNX2, SACS, SAMD9L, SBNO2, SDF4, SDHA, SEC11C, SERPINH1, SETX,
SGO2, SH3RF1, SHANK2, SHE, SIPA1L3, SLC25A10, SMARCA5, SMC6, SMTN, SMYD4, SNRPD2, SNRPF, SNX19, SPATA31H1, SQOR, ST6GALNAC6, STAT3, SUCLG1, SUCLG2, SUMO2, SYNE1, TAF2, TBL2, TDG, TENM2,
TEX2, TMEM131L, TMPRSS11A, TNFRSF18, TNPO1, TNR, TNS2, TPH1, TPP1, TRABD2A, TRAK1, TRAP1, TRIM25, TRPM1, TRRAP, TUBA4A, TUBB3, TUBB6, TUFM, TXN, UBA1, UBA52, UBC, UBTF, UQCRFS1,
USP10, USP36, USP48, WDFY3, WIPF1, XKRX, XYLT1, YAF2, ZBTB18, ZBTB40, ZC3H18, ZC3H7B, ZNF106, ZNF354B, ZNF541, ZNF586, ZNF703, ZNF740, ZZEF1
